GO term: cyclosporin A binding
Species: Arabidopsis thaliana
Database: Gene Ontology annotations
Description: Binding to cyclosporin A, a cyclic undecapeptide that contains several N-methylated and unusual amino acids.
Identifier: GO:0016018
Parent terms: is a binding
Aspect: molecular function
Evidence codes: ISS sequence or structural similarity

Genes annotated directly (1):
- ROC2 (rotamase cyclophilin 2): enables, ISS PMID:9426607
